L540 HAEMATOPOIETIC AND LYMPHOID TISSUE
Homo sapiens, Enrichr library Cancer Cell Line Encyclopedia

Set type: genes highly expressed in a cancer cell line relative to other lines
Resource: https://portals.broadinstitute.org/ccle/home

Genes (259):
ANKRD2, LOC285972, RGS14, HUS1B, MAL, HLX, LOC155060, OR2B6, C20orf204, ZNF333, ILDR1, TUBA3C, AHCYL2, STAT5B, GPR183, GZMB, PIK3R6, H2BC17, HLA-DRB6, DUSP18, CFTR, GPR55, ITGB7, CISH, GBP2,
CACNA1C, HOPX, DMRT2, EXOC2, HOXB9, ITPR1, IL18R1, LOC100128909, LYRM4, XYLT2, PARP15, TSC22D4, CES4A, USH2A, LOC100507162, LOC100505500, TNPO3, LOC731424, GPR15, DRC9, SIGLECL1, UTS2B, PIM2, SPINK6, CD86,
CLEC16A, JAKMIP1, FBRS, BLK, TNFRSF8, ADAM8, NKG7, ADGRD1, SH2D1B, LOC100506380, SPAM1, PLG, HGC6.3, IL12RB2, LOC100506831, ALKAL2, PPP2R2B, MEI1, HTR1A, CPOX, CATSPERD, JMY, SPEF2, KIF2A, ACVR1C,
SOCS1, LSP1, SH2D2A, SLC25A26, GNGT2, IRF5, FARS2, GPR132, COL4A3, RASAL3, CD2, IL12RB1, CYLD, ADAM22, LINC01588, DGKE, KIR2DL4, CIMAP2, CD247, OXNAD1, CFAP126, SP140, LOC100506075, ZNF846, PTGIS,
HAVCR2, ADGRE1, CD226, LPAL2, CYTIP, LOC100506274, NCALD, MIIP, PGAP1, ZBED10P, EFCAB13, ATP8B4, SYCE3, LOC100652856, PLA2G2D, RHEBL1, ZFYVE28, KLRF1, KLRB1, FURIN, CYTH4, TPRG1, NCR1, LPA, RNF19B,
TBX19, CFAP57, LINC00184, KLHL32, TTLL13, KLHL14, MYO1G, ABCA17P, IL10RA, STX11, LOC100287177, TCN2, TNFRSF9, ANKRD44, ITGAX, UVSSA, CLECL1, DOCK3, APBA3, SELPLG, IRF4, HIC1, CSF1R, ORMDL3, CDH19,
PRDM2, CCDC70, IL2RA, LOC284395, DOCK8-AS1, ANKRD26P3, CYP19A1, PHF21B, CLEC2D, CMAHP, PROK2, PRF1, CLDND1, SYNE3, LOC100505545, ACTN3, PRDM1, LOC100507283, BARX2, ST8SIA4, KIFAP3, MAP3K20-AS1, PTPRN2, SMAP2, PEX5L,
TRERF1, ICMT-DT, FMNL1, LOC374443, ETV7, EBI3, ENO1-AS1, ARID5A, SLC35E4, FAM167A, SMIM10, JAK3, IL4I1, LOC647323, GLB1L3, COPG2, CFAP53, IFNA8, COL6A5, HESX1, MAPK11, DPP4, HTRA2, LOC90499, RFPL1S,
PSD4, ABCD2, RPS6KB1, CFLAR, CCR7, IL1RN, LOC100505609, LOC100507629, GUSBP1, LOC728537, SLC26A4, APOL4, OR3A1, ANO8, RNF32, LOC283588, TMEM182, ZBTB32, GIMAP8, PIK3R5, CCDC136, SMIM43, CCDC88B, LOC100505483, LOC100131733,
RCAN2, PP12613, HEMK1, TRAF1, SIGLEC17P, UBE2Z, BATF3, LOC100130691, FGGY, OTUD5, ERMN, DENND1C, CD160, TYW5, SH2D1A, LOC100128737, ADCY1, OTOF, CCND2, IL2RB, IL21R, LOC339788, POMC, NCF4, IL26,
MS4A4A, SLC27A6, COL9A2, ALDH1L1, QTMAN, TRIM25, FCHSD1, GBP4, PBX4
